Disease: warfarin resistance
Species: Danio rerio
Database: Alliance of Genome Resources disease annotations
Description: An inherited metabolic disorder that is characterized by a high tolerance for the drug warfarin.
Identifier: DOID:0080665
Synonyms: Coumarin Resistance; poor metabolism of coumarin
Parent terms: is a inherited metabolic disorder
Evidence codes: IEA electronic annotation

Associated genes (3):
- cyp2y3 (cytochrome P450, family 2, subfamily Y, polypeptide 3): implicated via orthology, IEA based on CYP2A6 (Hsa), CYP2C9 (Hsa)
- si:zfos-411a11.2 (si:zfos-411a11.2): implicated via orthology, IEA based on CYP2C9 (Hsa)
- vkorc1 (vitamin K epoxide reductase complex, subunit 1): implicated via orthology, IEA based on VKORC1 (Hsa)
